# nuclear type mitochondrial complex I deficiency 21

Organism: Rattus norvegicus
Source: Alliance of Genome Resources disease annotations
Evidence codes: IEA electronic annotation

A nuclear type mitochondrial complex I deficiency that has material basis in homozygous or compound heterozygous mutation in the NUBPL gene on chromosome 14q12.

Associated genes (1):
- Nubpl (NUBP iron-sulfur cluster assembly factor, mitochondrial): implicated via orthology, IEA based on NUBPL (Hsa)

Identifier: DOID:0112088
Synonyms: MC1DN21; NUBPL-RELATED CONDITION
Parent terms: is a autosomal recessive disease; is a nuclear type mitochondrial complex I deficiency
